Organism: Danio rerio
Source: Alliance of Genome Resources disease annotations
Evidence codes: IEA electronic annotation

Associated genes (2):
- cog4 (component of oligomeric golgi complex 4): implicated via orthology, IEA based on COG4 (Hsa)
- ctns (cystinosin, lysosomal cystine transporter): implicated via orthology, IEA based on ERS1 (Sce)

Disease: congenital disorder of glycosylation type IIj
A congenital disorder of glycosylation type II that has material basis in an autosomal recessive mutation of the COG4 gene on chromosome 16q22.1.
Identifier: DOID:0070262
Synonyms: carbohydrate deficient glycoprotein syndrome type IIj; CDG2J; CDG IIj; CDGIIj; CDG syndrome type IIj; COG4-CDG
Parent terms: is a congenital disorder of glycosylation type II; is a autosomal recessive disease
